microRNA set: High confidence MirGeneDB
Species: Gallus gallus
Database: miEAA, MirGeneDB High confidence precursor

microRNAs (238):
gga-let-7a-1, gga-let-7a-2, gga-let-7a-3, gga-let-7b, gga-let-7c, gga-let-7d, gga-let-7f, gga-let-7g, gga-let-7i, gga-let-7j, gga-let-7k, gga-mir-100, gga-mir-101-1, gga-mir-101-2, gga-mir-103-1, gga-mir-103-2, gga-mir-10585, gga-mir-106, gga-mir-107, gga-mir-10a, gga-mir-10b, gga-mir-122-1, gga-mir-122-2, gga-mir-12223, gga-mir-12246,
gga-mir-12265, gga-mir-12277, gga-mir-124a, gga-mir-124a-2, gga-mir-124b, gga-mir-125b-1, gga-mir-125b-2, gga-mir-126, gga-mir-128-1, gga-mir-128-2, gga-mir-1306, gga-mir-130a, gga-mir-130b, gga-mir-130c, gga-mir-1329, gga-mir-132a, gga-mir-133a-1, gga-mir-133a-2, gga-mir-133b, gga-mir-133c, gga-mir-135a-1, gga-mir-135a-2, gga-mir-135a-3, gga-mir-137, gga-mir-138-1,
gga-mir-138-2, gga-mir-1388a, gga-mir-1397, gga-mir-140, gga-mir-1416, gga-mir-142, gga-mir-143, gga-mir-144, gga-mir-145, gga-mir-1451, gga-mir-1452, gga-mir-1467-1, gga-mir-146a, gga-mir-146b, gga-mir-146c, gga-mir-147, gga-mir-148a, gga-mir-148b, gga-mir-153, gga-mir-155, gga-mir-1550, gga-mir-1551, gga-mir-1552, gga-mir-1553, gga-mir-1555,
gga-mir-1559, gga-mir-1560, gga-mir-1591, gga-mir-1596, gga-mir-15a, gga-mir-15b, gga-mir-15c, gga-mir-16-1, gga-mir-16-2, gga-mir-1601, gga-mir-1618, gga-mir-1620, gga-mir-1641, gga-mir-1651, gga-mir-1662, gga-mir-1663, gga-mir-1668, gga-mir-1669, gga-mir-1677, gga-mir-1685, gga-mir-1689, gga-mir-16c, gga-mir-17, gga-mir-1720, gga-mir-1728,
gga-mir-1729, gga-mir-1731, gga-mir-1736, gga-mir-1744, gga-mir-1751, gga-mir-1774, gga-mir-1781, gga-mir-1784, gga-mir-1788, gga-mir-1803, gga-mir-1805, gga-mir-1806, gga-mir-181a-1, gga-mir-181a-2, gga-mir-181b-1, gga-mir-181b-2, gga-mir-182, gga-mir-183, gga-mir-184, gga-mir-187, gga-mir-18a, gga-mir-18b, gga-mir-190a, gga-mir-190b, gga-mir-193a,
gga-mir-193b, gga-mir-194, gga-mir-196-1, gga-mir-196-2, gga-mir-196-3, gga-mir-199-1, gga-mir-199-2, gga-mir-19a, gga-mir-19b, gga-mir-19b-2, gga-mir-1a-1, gga-mir-1a-2, gga-mir-1b, gga-mir-200a, gga-mir-200b, gga-mir-202, gga-mir-203a, gga-mir-204-1, gga-mir-204-2, gga-mir-205a, gga-mir-205b, gga-mir-206, gga-mir-20a, gga-mir-20b, gga-mir-21,
gga-mir-210a, gga-mir-211, gga-mir-212, gga-mir-2131, gga-mir-214, gga-mir-215, gga-mir-216a, gga-mir-216b, gga-mir-217, gga-mir-218-1, gga-mir-218-2, gga-mir-2188, gga-mir-219a, gga-mir-22, gga-mir-221, gga-mir-222a, gga-mir-222b, gga-mir-223, gga-mir-23b, gga-mir-24, gga-mir-26a, gga-mir-26a-2, gga-mir-27b, gga-mir-2954, gga-mir-2984,
gga-mir-29a, gga-mir-29b-1, gga-mir-29b-2, gga-mir-29c, gga-mir-301a, gga-mir-301b, gga-mir-302a, gga-mir-302b, gga-mir-302c, gga-mir-302d, gga-mir-30a, gga-mir-30b, gga-mir-30c-1, gga-mir-30c-2, gga-mir-30d, gga-mir-30e, gga-mir-31, gga-mir-32, gga-mir-33-1, gga-mir-33-2, gga-mir-338, gga-mir-34a, gga-mir-34b, gga-mir-34c, gga-mir-363,
gga-mir-365-1, gga-mir-365-2, gga-mir-367, gga-mir-375, gga-mir-383, gga-mir-429, gga-mir-449a, gga-mir-449b, gga-mir-449c, gga-mir-451, gga-mir-454, gga-mir-455, gga-mir-456, gga-mir-458a, gga-mir-458b, gga-mir-460a, gga-mir-460b, gga-mir-489, gga-mir-490, gga-mir-499, gga-mir-551, gga-mir-7-1, gga-mir-7-2, gga-mir-7-3, gga-mir-726,
gga-mir-7441, gga-mir-7462, gga-mir-7463, gga-mir-7b, gga-mir-9-1, gga-mir-9-2, gga-mir-9-3, gga-mir-9-4, gga-mir-92-1, gga-mir-92-2, gga-mir-96, gga-mir-99a, None
